Transcription factor: Esrra (estrogen related receptor, alpha) (part 1 of 2)
Species: Mus musculus
Database: TFLink, small- and large-scale evidence

Targets (4596):
1600014C23Rik, 1700001O22Rik, 1700018B08Rik, 1700056E22Rik, 1700122O11Rik, 1810010H24Rik, 1810049J17Rik, 2310022A10Rik, 2310033P09Rik, 2310057M21Rik, 2310061I04Rik, 2410002F23Rik, 2700049A03Rik, 2810408A11Rik, 3110001I22Rik, 3425401B19Rik, 4921508M14Rik, 4930408O17Rik, 4930447C04Rik, 4930519P11Rik, 4930523C07Rik, 4930535I16Rik, 4930558K02Rik, 4933406P04Rik, 4933430I17Rik,
5730507C01Rik, 6030469F06Rik, 9230109A22Rik, 9430097D07Rik, A230052G05Rik, A330017A19Rik, A730049H05Rik, A830005F24Rik, AA474408, Aacs, Aak1, Aamp, Aanat, Aars2, Aasdh, Abca17, Abca2, Abca3, Abca4, Abca6, Abca7, Abca8b, Abcb5, Abcb8, Abcc10,
Abcc12, Abcc5, Abcd1, Abhd10, Abhd11, Abhd12, Abhd15, Abhd17a, Abhd17b, Abhd3, Abhd4, Abhd5, Abhd8, Abl1, Ablim1, Ablim3, Abr, Abra, Abraxas1, Abtb1, Abtb2, Abtb3, Acaa1a, Acaa2, Acacb,
Acad10, Acad11, Acad9, Acadm, Acads, Acadsb, Acat1, Acat2, Acbd4, Acbd5, Acbd6, Acd, Ace, Acin1, Acly, Aco2, Acot11, Acot12, Acot13, Acot2, Acot3, Acot5, Acot6, Acot7, Acox2,
Acp2, Acp5, Acsbg1, Acsf3, Acsl1, Acsl6, Acta2, Actb, Actg1, Actr10, Actr3, Actr6, Actr8, Acvr1b, Acvr2a, Acvr2b, Acy1, Adam15, Adam9, Adamts10, Adamts3, Adamtsl4, Adamtsl5, Adar, Adat1,
Adat3, Adcy7, Add3, Adgra2, Adgrb1, Adgrb2, Adgre5, Adgrg1, Adgrg6, Adgrl3, Adh5, Adnp, Adora1, Adpgk, Adprhl1, Adprm, Adprs, Adra1b, Adra1d, Adrb2, Adrm1, Adss2, Aebp2, Aen, Afdn,
Aff1, Afg1l, Afg2a, Afg3l1, Afg3l2, Aftph, Agap1, Agap2, Agfg1, Aggf1, Agk, Agl, Ago3, Agpat1, Agpat2, Agpat3, Agpat5, Agrn, Agtpbp1, Agtrap, Ahcy, Ahcyl1, Ahsa1, Ahsa2, Aida,
Aif1l, Aifm2, Aimp1, Aip, Ajuba, Ak1, Ak3, Akain1, Akap13, Akap7, Akap8, Akap9, Akr1b1, Akr1b10, Akt1s1, Akt2, Aktip, Alas1, Aldh16a1, Aldh2, Aldh3a2, Aldh3b3, Aldh6a1, Aldoa, Alg10,
Alg3, Alg5, Alkbh1, Alkbh2, Alkbh5, Alkbh6, Alkbh7, Alms1, Alox12e, Alpl, Als2cl, Amacr, Ambra1, Amfr, Amh, Amhr2, Amigo2, Amigo3, Ammecr1l, Amn1, Amot, Amotl2, Ampd3, Amy1, Anapc16,
Anapc2, Angptl7, Ank, Ank3, Ankib1, Ankle2, Ankmy1, Ankra2, Ankrd10, Ankrd13a, Ankrd13c, Ankrd13d, Ankrd16, Ankrd17, Ankrd24, Ankrd29, Ankrd39, Ankrd40, Ankrd9, Anks1, Ankzf1, Ano4, Ano6, Anpep, Antkmt,
Anxa11, Ap1g1, Ap1g2, Ap1m1, Ap1s3, Ap2a1, Ap2b1, Ap2s1, Ap3b1, Ap3m2, Ap3s2, Ap4b1, Ap4e1, Ap5m1, Ap5s1, Ap5z1, Apba3, Apbb1, Apbb2, Apbb3, Aph1b, Apip, Apmap, Apoa2, Apoa4,
Apob, Apobr, Apoc2, Apoc3, Apoo, Apool, App, Appl2, Aptx, Aqp11, Aqp6, Aqp7, Arap1, Arf1, Arf4, Arfrp1, Arhgap1, Arhgap12, Arhgap22, Arhgap23, Arhgap24, Arhgap39, Arhgap8, Arhgdig, Arhgef1,
Arhgef11, Arhgef12, Arhgef15, Arhgef16, Arhgef17, Arhgef19, Arhgef2, Arhgef39, Arhgef4, Arhgef40, Arid1a, Arid1b, Arid3a, Arid4a, Arih1, Arih2, Ark2n, Arl1, Arl10, Arl15, Arl2bp, Arl4c, Arl5b, Arl8a, Armc1,
Armc5, Armcx2, Armcx5, Armh1, Arnt, Arpc2, Arpc4, Arpin, Arrdc2, Arsa, Arsg, Art5, Arv1, As3mt, Asah1, Asap1, Asap2, Asb1, Asb15, Asb16, Asb2, Asb3, Asb6, Ascc3, Asf1a,
Asf1b, Ash2l, Asns, Aspa, Aspg, Aspscr1, Astn1, Asxl1, Asxl2, Atad2, Atad2b, Atad3a, Atat1, Atf1, Atf2, Atf4, Atg16l1, Atg16l2, Atg2a, Atg4d, Atg9a, Atic, Atn1, Atox1, Atp10d,
Atp13a1, Atp13a2, Atp1b1, Atp2a2, Atp2a3, Atp5f1a, Atp5f1b, Atp5f1c, Atp5f1d, Atp5f1e, Atp5mc1, Atp5mc3, Atp5me, Atp5mg, Atp5mj, Atp5mk, Atp5pb, Atp5pd, Atp5pf, Atp5po, Atp6v0a1, Atp6v0a2, Atp6v0c, Atp6v1a, Atp6v1c2,
Atp6v1e1, Atp6v1g2, Atp8b2, Atpaf1, Atpsckmt, Atr, Atrnl1, Atxn1, Atxn2, Atxn3, Atxn7, Atxn7l1, Atxn7l2, AU040320, AU041133, Auh, Aunip, Aurka, Auts2, B230307C23Rik, B3glct, B4galnt1, B4galt3, B4galt7, B930094E09Rik,
Bacc1, Bace1, Bace2, Bach2, Bag1, Bambi, Banf1, Banp, Bap1, Bard1, Batf3, Baz2a, Bbc3, Bbof1, Bbox1, Bbs1, Bbs5, Bbx, BC024978, BC025920, Bcan, Bcap29, Bcar3, Bcas3, Bcat2,
Bcl10, Bcl2l1, Bcl2l11, Bcl2l13, Bcl3, Bcl7a, Bclaf1, Bcs1l, Bdh1, Bdp1, Bet1l, Bfar, Bhmt, Bicdl1, Bid, Bin1, Birc3, Birc6, Blnk, Bloc1s1, Bloc1s4, Bloc1s5, Bloc1s6, Bltp3a, Bltp3b,
Blvra, Bmal1, Bmf, Bmp1, Bmp2k, Bmpr1a, Bnc2, Bnip2, Bod1l, Bola3, Borcs7, Bpgm, Bphl, Braf, Brap, Brd10, Brd2, Brd3, Brd4, Brd7, Brf1, Bri3bp, Bricd5, Brix1, Brme1,
Brms1, Brox, Brpf1, Brpf3, Brsk1, Brwd1, Bsg, Btbd16, Btbd17, Btbd19, Btf3l4, Btg1, Btnl10, Bud31, C1d, C1qbp, Ca13, Ca14, Ca2, Ca3, Ca7, Ca8, Caap1, Cab39, Cables2,
Cachd1, Cacna1a, Cacna1c, Cacnb3, Cacnb4, Cacybp, Cad, Cadm4, Cage1, Calm1, Calm2, Calm3, Calr3, Calu, Camk2b, Camk2d, Camk2g, Camta1, Cant1, Canx, Capn1, Capn10, Capn2, Capn5, Capns1,
Caprin2, Capzb, Card10, Card19, Card6, Card9, Carhsp1, Carinh, Carmil1, Caskin2, Casp16, Casp3, Casp6, Casp7, Casp8ap2, Casp9, Casz1, Cavin4, Cbarp, Cbfb, Cbl, Cbll1, Cbr1, Cbx1, Cc2d1b,
Ccar1, Ccar2, Ccdc117, Ccdc12, Ccdc127, Ccdc137, Ccdc14, Ccdc157, Ccdc162, Ccdc170, Ccdc174, Ccdc191, Ccdc28a, Ccdc28b, Ccdc30, Ccdc33, Ccdc40, Ccdc42, Ccdc43, Ccdc47, Ccdc51, Ccdc57, Ccdc62, Ccdc73, Ccdc78,
Ccdc80, Ccdc85b, Ccdc92, Ccdc97, Ccl25, Ccl26, Ccl27a, Ccm2, Ccndbp1, Ccne1, Ccng1, Ccni, Ccnl2, Ccnt2, Ccnyl1, Ccpg1, Ccser2, Cct4, Cct5, Cct6b, Cct7, Ccz1, Cd164, Cd2bp2, Cd36,
Cd44, Cd47, Cd7, Cd79b, Cd81, Cd99l2, Cdadc1, Cdan1, Cdc14b, Cdc16, Cdc34, Cdc37, Cdc37l1, Cdc42bpa, Cdc42bpb, Cdc42bpg, Cdc6, Cdca3, Cdca5, Cdh13, Cdhr5, Cdipt, Cdiptos, Cdk13, Cdk15,
Cdk16, Cdk17, Cdk5, Cdk5rap1, Cdk5rap2, Cdk8, Cdk9, Cdkl3, Cdkn2aip, Cdpf1, Cebpg, Cebpz, Celf2, Celsr3, Cend1, Cenpa, Cenpb, Cenpe, Cenpf, Cenpn, Cenpp, Cenpq, Cenpt, Cenpu, Cenpv,
Cep104, Cep112, Cep120, Cep135, Cep152, Cep19, Cep295, Cep43, Cep57, Cep68, Cep70, Cep83, Cep85, Cep95, Cept1, Cerk, Cers2, Ces1f, Cetn2, Cfap157, Cfap184, Cfap20, Cfap210, Cfap251, Cfap298,
Cfap410, Cfap57, Cfap97, Cfb, Cfl1, Cfl2, Cflar, Ch25h, Champ1, Chchd1, Chchd10, Chchd2, Chchd2l2, Chchd3, Chchd4, Chchd5, Chchd7, Chd1l, Chd7, Chd8, Chfr, Chit1, Chka, Chmp1a, Chmp5,
Chmp7, Chordc1, Chpt1, Chrac1, Chrna1, Chrna4, Chrng, Chst3, Chtf8, Churc1, Ciao1, Ciao2a, Ciao2b, Ciao3, Ciapin1, Ciart, Cib2, Cideb, Cidec, Cinp, Cipc, Cirbp, Cisd1, Cisd2, Cited2,
Ciz1, Ckmt2, Clasp1, Clca2, Cldn12, Clec2d, Clic1, Clic3, Clic5, Clmn, Cln8, Clock, Clpb, Clptm1l, Clspn, Clstn3, Cltc, Clu, Cluh, Cmah, Cmc1, Cmc2, Cmpk1, Cmtm1, Cmtm4,
Cnbp, Cnih4, Cnn3, Cnnm2, Cnnm4, Cnot10, Cnot11, Cnot12, Cnot2, Cnot7, Cnot8, Cnot9, Cnpy3, Cnst, Cntln, Cntnap2, Coa4, Coa5, Cobll1, Cog1, Cog7, Coil, Col11a1, Col12a1, Col16a1,
Col18a1, Col4a2, Col5a1, Col9a1, Commd1, Commd10, Commd1b, Commd2, Commd3, Commd5, Commd9, Comtd1, Copa, Coprs, Cops2, Cops6, Cops7a, Cops7b, Cops8, Cops9, Copz1, Coq10a, Coq4, Coq5, Coq7,
Coq9, Coro1b, Coro1c, Coro6, Coro7, Cotl1, Cox10, Cox15, Cox16, Cox17, Cox18, Cox19, Cox20, Cox5a, Cox5b, Cox5b-ps, Cox6a1, Cox6b1, Cox6c, Cox7a1, Cox7a2, Cox7c, Cox8a, Cox8b, Coxfa4,
Cp, Cpap, Cpeb2, Cpeb3, Cped1, Cplx1, Cpn2, Cpne2, Cpne3, Cpne8, Cpne9, Cpped1, Cpsf1, Cpsf2, Cpsf3, Cpsf7, Cptp, Cramp1, Crat, Crb3, Creb3, Creb5, Crkl, Crlf3, Crls1,
Crtc2, Cryab, Cryba4, Crybb1, Crybg2, Cryz, Cs, Csde1, Csgalnact1, Csk, Csnk1d, Csnk1e, Csnk1g1, Csnk2a1, Csnk2b, Cspg4, Csrnp2, Csrnp3, Cst3, Cstf2t, Ctbp1, Ctbp2, Ctc1, Ctcf, Ctdnep1,
Ctdsp2, Ctdspl2, Cth, Ctnnb1, Ctnnbl1, Ctnnd1, Ctsa, Ctsf, Ctsk, Ctsl, Ctsz, Cttnbp2nl, Ctu1, Ctu2, Cuedc1, Cuedc2, Cul1, Cul2, Cul4a, Cul9, Cutc, Cwc25, Cwc27, Cwf19l1, Cxcl11,
Cxcl12, Cxxc5, Cyb561, Cyb561a3, Cyb5b, Cyb5r4, Cyb5rl, Cycs, Cyfip2, Cyhr1, Cyp1a1, Cyp2c39, Cyp2d22, Cyp2s1, Cyp2u1, Cyp39a1, Cyp4b1, Cyp4f13, Cyp4f17, Cyrib, Cys1, Cyth1, D17H6S53E, D3Ertd751e, D5Ertd579e,
D8Ertd738e, Dact3, Dad1, Dagla, Dap, Dazap1, Dbi, Dbn1, Dbp, Dbr1, Dcaf10, Dcaf17, Dcaf6, Dcaf8, Dclre1a, Dclre1b, Dclre1c, Dcp1a, Dcp1b, Dcph1, Dctd, Dctn5, Dcun1d1, Dda1, Ddb1,
Ddi2, Ddias, Ddit4, Ddo, Ddost, Ddr1, Ddr2, Ddx1, Ddx20, Ddx24, Ddx25, Ddx39b, Ddx42, Ddx46, Ddx49, Ddx50, Ddx52, Ddx55, Ddx56, Deaf1, Decr1, Dedd, Dedd2, Defb42, Dele1,
Dennd10, Dennd2d, Dennd4b, Dennd4c, Depdc5, Derl2, Derpc, Des, Desi2, Dffb, Dgat1, Dgcr2, Dgcr8, Dgke, Dgkq, Dgkz, Dhcr24, Dhcr7, Dhfr, Dhps, Dhrs3, Dhrs7, Dhrs9, Dhx16, Dhx29,
Dhx30, Dhx32, Dhx33, Dhx34, Dhx35, Dhx36, Dhx38, Dhx40, Dhx58, Dhx8, Dido1, Dip2a, Dip2b, Dip2c, Dipk2a, Disp1, Dixdc1, Dld, Dlg2, Dll1, Dll4, Dmac2, Dmap1, Dmc1, Dmpk,
Dmtn, Dmxl2, Dnaaf10, Dnah17, Dnai1, Dnai4, Dnai7, Dnaja3, Dnajb1, Dnajb12, Dnajb14, Dnajb2, Dnajb5, Dnajc1, Dnajc11, Dnajc16, Dnajc2, Dnajc21, Dnajc22, Dnajc24, Dnajc4, Dnajc7, Dnajc8, Dnali1, Dnase2a,
Dner, Dnlz, Dnm1, Dnmt3a, Dnmt3b, Dnttip2, Doc2a, Dock7, Dock9, Dohh, Dok4, Dok7, Dop1b, Dot1l, Dpagt1, Dpf2, Dpf3, Dph3, Dph5, Dph6, Dph7, Dpp3, Dpp8, Dpp9, Dpy19l1,
Dpy19l3, Dpy19l4, Dpy30, Dpysl2, Dpysl5, Dram1, Dram2, Drap1, Drc10, Drc11l, Drc2, Drc8, Drd1, Drg2, Dsn1, Dst, Dstyk, Dtd2, Dtna, Dtnb, Dtnbp1, Dtwd1, Dtymk, Duox2, Duoxa2,
Dus1l, Dus2, Dusp1, Dusp10, Dusp11, Dusp14, Dusp28, Dusp3, Dusp8, Dxo, Dync1i1, Dynlt2b, Dynlt4, Dyrk1a, Dyrk2, Dzank1, Dzip3, E030025P04Rik, E130114P18Rik, E130208F15Rik, E2f3, Ears2, Ebag9, Ebna1bp2, Ebp,
Ecd, Ece1, Ece2, Ech1, Echs1, Eci1, Eci2, Ecpas, Ect2l, Edc4, Edrf1, Eea1, Eef1a1, Eef1akmt4, Eef1b2, Eef1g, Eef2, Eefsec, Eeig2, Efemp2, Efnb3, Efr3a, Egr1, Egr2, Ehbp1,
Ehd1, Ehd3, Ehd4, Eif1, Eif1ad, Eif2ak1, Eif2ak4, Eif2b1, Eif2b2, Eif2s3x, Eif3d, Eif3f, Eif3g, Eif3l, Eif3m, Eif4a2, Eif4e, Eif4e2, Eif4e3, Eif4enif1, Eif4g1, Eif4h, Eif5, Eif5a, Eif5a2,
Eif6, Elac1, Elf1, Elf2, Elk1, Elk4, Elmod1, Elmod3, Eln, Elovl5, Elovl6, Elp5, Emc1, Emc2, Emc4, Emc6, Emc7, Emc8, Eme2, Emg1, Emp1, Emsy, Enah, Endog, Endov,
Eno1, Ensa, Entpd1, Entpd5, Eogt, Ep300, Epb41, Epb41l1, Epc1, Ephb4, Ephx2, Epm2a, Epn2, Epo, Eprs1, Eps15l1, Eps8, Ercc1, Ercc2, Ercc6l2, Ercc8, Ergic2, Ergic3, Erh, Eri1,
Erich2, Erlec1, Ern1, Erp44, Esco2, Esf1, Esrra, Etf1, Etfa, Etfbkmt, Etfdh, Etfrf1, Etv1, Etv4, Evc2, Evi5, Evl, Exd2, Exo5, Exoc2, Exoc3, Exoc5, Exoc6, Exoc7, Exosc2,
Exosc4, Exosc7, Exosc8, Exosc9, Ext1, Ext2, Eya4, F3, F8, F930015N05Rik, Faah, Faap100, Fabp12, Fabp4, Fads1, Fads3, Faf1, Fahd1, Fam110b, Fam110d, Fam117a, Fam120a, Fam120b, Fam131c, Fam13a,
Fam13c, Fam149b, Fam162a, Fam168a, Fam169b, Fam193a, Fam199x, Fam216a, Fam216b, Fam219a, Fam227b, Fam228b, Fam234a, Fam234b, Fam3c, Fam53a, Fam53b, Fam53c, Fam76b, Fam8a1, Fam90a1b, Fam98a, Fam98c, Fanca, Fancc,
Fancd2, Fancm, Farp1, Fars2, Fasn, Fastk, Fastkd1, Fastkd2, Fbh1, Fbxl12, Fbxl15, Fbxl18, Fbxl3, Fbxl7, Fbxo11, Fbxo17, Fbxo28, Fbxo3, Fbxo30, Fbxo36, Fbxo44, Fbxo45, Fbxo5, Fbxw4, Fbxw8,
Fcna, Fdx1, Fdxacb1, Fem1b, Fem1c, Fgd3, Fgf1, Fgf18, Fgf21, Fgfr1, Fgfr2, Fgfrl1, Fggy, Fhad1, Fhdc1, Fhip2a, Fhip2b, Fhl1, Fhod3, Fibin, Fibp, Fignl1, Fis1, Fkbp10, Fkbp11,
Fkbp15, Fkbp1a, Fkbp2, Fkbp3, Fkbp5, Fkrp, Flad1, Flii, Flrt3, Flt3, Flt3l, Flvcr1, Flywch1, Fmc1, Fmnl2, Fmo1, Fmo2, Fn3k, Fnbp1l, Fndc3a, Fndc3b, Fnip2, Fntb, Focad, Fos,
Foxa2, Foxa3, Foxe3, Foxf2, Foxj3, Foxk2, Foxm1, Foxn2, Foxn3, Foxo1, Foxo3, Foxo4, Foxo6, Foxp1, Foxp2, Foxred1, Fpgs, Fpgt, Fra10ac1, Frat2, Frg2f1, Frmd4b, Frmd7, Frmd8, Frmpd1,
Frs2, Fry, Fscn2, Fth1, Fubp3, Fundc2, Fuom, Furin, Fus, Fut8, Fxn, Fxr1, Fxr2, Fzd1, Fzd4, Fzd9, Fzr1, G3bp1, G6pc1, G6pdx, Gab2, Gabarapl1, Gabpa, Gabpb1, Gabpb2,
Gadd45b, Gal3st1, Galc, Gale, Galk2, Galnt1, Galnt10, Galnt2, Galnt4, Galnt9, Galntl5, Galt, Ganab, Ganc, Gap43, Gapdh, Garem2, Garin1a, Garin5a, Garnl3, Gas1, Gas2l1, Gas6, Gask1a, Gata4,
Gatad2a, Gatb, Gatd3a, Gba2, Gcc1, Gch1, Gck, Gdap1l1, Gdap2, Gde1, Gdf11, Gdf15, Gdf9, Gdi2, Gdpd1, Gemin2, Gemin7, Gen1, Get1, Get4, Gfm1, Gfm2, Gfod1, Gfpt1, Gga3,
Ggct, Ggnbp1, Ggnbp2, Ggt1, Ghdc, Ghitm, Ghr, Ghrh, Gigyf1, Gigyf2, Gin1, Gins1, Gipc1, Git1, Gk, Gkap1, Glce, Gli3, Glis2, Glis3, Glo1, Glod4, Glra1, Glrp1, Glrx,
Glrx3, Glrx5, Gls, Gls2, Glt28d2, Glt8d1, Glud1, Glul, Glyctk, Gm10190, Gm10309, Gm10382, Gm10447, Gm10643, Gm10684, Gm10715, Gm10717, Gm10719, Gm10720, Gm10722, Gm11168, Gm11214, Gm14325, Gm14403, Gm14410,
Gm17268, Gm20390, Gm20458, Gm20509, Gm20517, Gm20518, Gm20695, Gm20696, Gm21985, Gm26938, Gm27021, Gm28042, Gm28230, Gm29427, Gm3248, Gm3646, Gm37240, Gm37988, Gm42688, Gm527, Gm5447, Gm5475, Gm5617, Gm6658, Gm973,
Gm9776, Gm9903, Gm9949, Gm9955, Gm9958, Gm9961, Gmeb1, Gmfg, Gmnn, Gmpr2, Gna12, Gnb2, Gne, Gng10, Gng5, Gnl2, Gnl3, Gnpnat1, Gns, Golga3, Golga5, Golph3, Gorab, Gorasp2, Gosr1,
Gosr2, Got1, Got2, Gpam, Gpank1, Gpat3, Gpat4, Gpatch2, Gpbp1l1, Gpcpd1, Gpi1, Gpld1, Gpn3, Gpr108, Gpr17, Gpr3, Gpr35, Gprasp1, Gprc5a, Gprc5c, Gpsm1, Gpt, Gpx4, Gramd1a, Gramd1b,
Gramd2a, Gramd4, Grcc10, Greb1, Grifin, Grina, Grk3, Grk5, Grn, Grpel1, Grpel2, Grsf1, Grwd1, Gse1, Gsk3a, Gsk3b, Gspt1, Gsta1, Gstcd, Gstt1, Gtf2a1, Gtf2a2, Gtf2e1, Gtf2f2, Gtf2h3,
Gtf2ird1, Gtf3c3, Gtf3c4, Gtpbp1, Gtpbp2, Gtpbp3, Gtpbp4, Guca2a, Gucd1, Guf1, Gys1, H13, H1f2, H1f6, H2-Q7, H2-T10, H2-T22, H2ac12, H2ac21, H2az1, H2bc12, H2bc14, H2bc18, H2bc9, H3c1,
H3c2, H4c1, Hacd1, Hace1, Hacl2, Hadhb, Hagh, Haghl, Hapln3, Hars1, Hars2, Hat1, Haus1, Haus6, Haus8, Hbp1, Hbs1l, Hccs, Hcfc2, Hcn2, Hcst, Hdac1, Hdac11, Hdac5, Hdac7,
Hdac8, Hdgf, Hdhd2, Hdhd3, Hdhd5, Hdlbp, Heatr3, Heatr5a, Heatr6, Hectd1, Hectd2, Hectd3, Hectd4, Hecw2, Heg1, Hemk1, Hemk2, Herc1, Herc2, Herc4, Herc6, Herpud1, Herpud2, Hes1, Hes6,
Hexim2, Heyl, Hgd, Hgf, Hgsnat, Hhat, Hibadh, Hibch, Hif1a, Hikeshi, Hinfp, Hint1, Hint3, Hipk1, Hipk2, Hipk3, Hipk4, Hivep1, Hk1, Hlcs, Hlf, Hltf, Hmgb1, Hmgb3, Hmgcs1,
Hmgxb4, Hmmr, Hmox1, Hnrnpa0, Hnrnpdl, Hnrnpf, Hnrnph1, Hnrnph3, Hnrnpk, Hnrnpl, Hnrnpm, Hnrnpu, Homer2, Homer3, Homez, Hook2, Hoxa3, Hoxa5, Hoxa9, Hoxb4, Hoxc10, Hoxc13, Hoxc4, Hoxc5, Hoxd10,
Hoxd4, Hp1bp3, Hpdl, Hpn, Hrh1, Hrob, Hs1bp3, Hs6st1, Hsd17b11, Hsf4, Hsp90aa1, Hspa1a, Hspa1l, Hspa4, Hspa5, Hspa8, Hspa9, Hspb2, Hspb7, Hspb8, Hspbp1, Hspd1, Htra1, Hus1, Hycc2,
Hyou1, Ibtk, Icam1, Ice1, Ice2, Id1, Id2, Id3, Idh1, Idh2, Idh3b, Idnk, Idua, Ier2, Ier5, Ier5l, Iffo1, Iffo2, Ifi204, Ifi211, Ifi27, Ifitm10, Ifngr2, Ifrd1, Ift140,
Ift172, Ift22, Ift38, Ift54, Ift56, Ift57, Igf1r, Igfals, Igfbp2, Igfbp4, Igfbp5, Igflr1, Ighmbp2, Igsf3, Ik, Ikbkg, Ikzf2, Ikzf5, Il15ra, Il16, Il1r1, Il6ra, Il7, Ilf2, Ilf3,
Ilk, Ilrun, Impa2, Impact, Inca1, Ing5, Inip, Inka2, Ino80, Ino80c, Inpp5d, Inpp5e, Inpp5f, Inpp5k, Insig1, Insig2, Insr, Ints10, Ints11, Ints12, Ints13, Ints14, Ints3, Ints5, Invs,
Ipo4, Iqank1, Iqcg, Iqck, Iqsec1, Irag2, Irak3, Ireb2, Irf2bpl, Irgq, Isca1, Iscu, Islr2, Ism1, Isoc2b, Ist1, Isy1, Itch, Itga8, Itgal, Itgam, Itgav, Itgb1bp1, Itgb1bp2, Itgb3bp,
Itgb5, Itgb8, Itih3, Itpk1, Itpka, Itsn1, Ivns1abp, Iws1, Jade1, Jag1, Jak1, Jakmip1, Jarid2, Jdp2, Jkamp, Jmjd1c, Jmjd6, Jmjd7, Josd1, Jrkl, Jun, Jund, Kank1, Kank2, Kansl1,
Kansl2, Kansl3, Kat14, Kat2b, Kat6a, Kat7, Katnal2, Katnbl1, Kbtbd11, Kbtbd2, Kbtbd4, Kcmf1, Kcna2, Kcnb1, Kcnf1, Kcng4, Kcnip4, Kcnj14, Kcnk3, Kcnn2, Kcns3, Kctd1, Kctd17, Kctd2, Kctd5,
Kctd6, Kdg4, Kdm1a, Kdm3a, Kdm3b, Kdm5b, Kdm5c, Kdm6a, Khdc3, Khdc4, Khdrbs3, Khk, Kiaa0100, Kiaa0895, Kidins220, Kif13a, Kif1c, Kif20b, Kif21b, Kif24, Kif3a, Kif3c, Kif6, Kif9, Kifc1,
Kifc5b, Kin, Kirrel3, Kiss1r, Kiz, Klc1, Klf10, Klf13, Klhdc10, Klhdc9, Klhl13, Klhl18, Klhl2, Klhl20, Klhl21, Klhl26, Klhl30, Klhl32, Klk1b21, Klri2, Kmt2a, Kmt2b, Kmt2d, Kmt2e, Kmt5a,
Kmt5b, Kmt5c, Kng2, Knop1, Kpna1, Kpna3, Kpnb1, Kras, Krit1, Krr1, Krt222, Krt79, Krt80, Ksr1, Kyat1, L2hgdh, L3hypdh, Lactb, Lactb2, Lamb2, Lamb3, Lamc1, Lamtor2, Large1, Larp1,
Larp1b, Larp4b, Larp7, Lars2, Las1l, Lasp1, Lat2, Lats2, Lbr, Lctl, Ldb3, Ldhb, Ldlr, Ldlrad2, Ldlrad4, Ldlrap1, Lemd3, Letm1, Letm2, Letmd1, Lgals1, Lgals4, Lgalsl, Lgmn, Lgr4,
Lgr5, Lgr6, Lhfpl6, Lhx2, Lias, Lif, Lifr, Lig4, Limch1, Limk2, Lims1, Lin52, Lin7b, Lin9, Litaf, Lix1, Lix1l, Lman2, Lmbrd1, Lmbrd2, Lmln, Lmnb2, Lmod1, Lnpep, Lnpk,
Lnx1, Lpcat2, Lpcat3, Lpgat1, Lpin3, Lrba, Lrch1, Lrig1, Lrig2, Lrmda, Lrp1, Lrp12, Lrp6, Lrpprc, Lrrc17, Lrrc2, Lrrc27, Lrrc3c, Lrrc40, Lrrc41, Lrrc4c, Lrrc58, Lrrc59, Lrrc75a, Lrrc8a,
Lrrc8b, Lrrd1, Lrrfip1, Lrriq3, Lsamp, Lsm12, Lsm2, Lsm7, Lsm8, Lsp1, Lta4h, Ltbr, Luc7l, Luc7l2, Luc7l3, Lurap1, Ly6g2, Lypla1, Lyrm2, Lyrm4, Lyrm7, Lysmd1, Lyzl6, Lzic, Lzts2,
M6pr, Macir, Mad1l1, Mad2l1, Madcam1, Madd, Maea, Magi1, Magi2, Magi3, Magoh, Magohb, Magt1, Maip1, Mak16, Malt1, Mamdc4, Man1a2, Man2c1, Manba, Manbal, Manf, Mansc1, Maob, Map1a,
Map2, Map2k1, Map2k3, Map2k7, Map3k12, Map3k20, Map3k4, Map4k2, Map4k3, Map4k5, Mapk1, Mapk14, Mapk1ip1, Mapk6, Mapk7, Mapk8, Mapkap1, Mapkapk3, Mapkapk5, Mapkbp1, Mapre3, Mapt, Marchf6, Marchf8, Marf1,
Mark3, Mark4, Mars2, Masp2, Mast1, Mast2, Mat2a, Mb, Mbd4, Mbd5, Mbd6, Mbnl1, Mbnl2, Mboat2, Mcat, Mccc1, Mcee, Mcm3ap, Mcoln1, Mcoln3, Mcrs1, Mcur1, Mdc1, Mdfic, Mdh1b,
Mdh2, Mdm2, Mdm4, Mdp1, Me3, Meaf6, Mecom, Med18, Med19, Med20, Med24, Med26, Med29, Med4, Mef2c, Megf11, Megf6, Megf9, Meig1, Meis1, Meis2, Meis3, Mepce, Mertk, Met,
Metap1d, Metrnl, Mettl15, Mettl16, Mettl17, Mettl2, Mettl21c, Mettl22, Mettl23, Mettl28, Mettl8, Mfap1a, Mfap1b, Mfap3l, Mfn1, Mfn2, Mfsd1, Mfsd11, Mfsd2a, Mgat5, Mia3, Mib1, Mib2, Mical2, Micall1,
Micos10, Mid1, Mid1ip1, Mideas, Midn, Mief1, Mier1, Mif, Miga1, Miga2, Mims1, Mims2, Mindy1, Mindy3, Mios, Miox, Mipep, Mis12, Mis18bp1, Misp3, Mitd1, Mitf, Mknk2, Mkrn2, Mlec,
Mlf1, Mlh1, Mlkl, Mllt10, Mllt11, Mllt6, Mmaa, Mmadhc, Mme, Mmel1, Mmgt2, Mmp14, Mmp24, Mms19, Mms22l, Mnt, Mob1b, Mob4, Mocs1, Mocs2, Morc2a, Morc3, Morn5, Mov10, Mpc1
